Relations of Homo sapiens PLPPR3 in curated interaction databases, through Pathway Commons

PLPPR3 interacts with ADGRG5 (IntAct/BioGRID) [PMID 28514442, 33961781]; BAG6 (IntAct/BioGRID/HPRD) [PMID 16169070]; CHRNA4 (BioGRID) [PMID 33961781]; CHRND (IntAct/BioGRID) [PMID 28514442, 33961781]; DRD2 (IntAct/BioGRID) [PMID 28298427]; GPR182 (IntAct/BioGRID) [PMID 28298427]; HTR3A (IntAct/BioGRID) [PMID 28514442, 33961781]; MAPT (IntAct) [PMID 35063084]; NKAIN1 (BioGRID) [PMID 33961781]; PLPPR1 (IntAct/BioGRID) [PMID 26186194, 28514442, 33961781]; SIDT2 (BioGRID) [PMID 33961781]; STRN4 (IntAct/HPRD) [PMID 16169070]; ZACN (IntAct/BioGRID) [PMID 28514442].
PLPPR3 is in a complex with BMI1 (CORUM) [PMID 15009096]; CBX3 (CORUM) [PMID 15009096]; CBX8 (CORUM) [PMID 15009096]; CENPA (CORUM) [PMID 15009096]; CENPB (CORUM) [PMID 15009096]; CENPC (CORUM) [PMID 15009096]; CENPH (CORUM) [PMID 15009096]; CENPI (CORUM) [PMID 15009096]; CENPK (CORUM) [PMID 15009096]; CENPL (CORUM) [PMID 15009096]; CENPM (CORUM) [PMID 15009096]; CENPO (CORUM) [PMID 15009096]; CENPU (CORUM) [PMID 15009096]; COBLL1 (CORUM) [PMID 15009096]; CUL4A (CORUM) [PMID 15009096]; DDB1 (CORUM) [PMID 15009096]; DHX38 (CORUM) [PMID 15009096]; FBL (CORUM) [PMID 15009096]; HSPA5 (CORUM) [PMID 15009096]; HSPA8 (CORUM) [PMID 15009096]; KIF23 (CORUM) [PMID 15009096]; NUP93 (CORUM) [PMID 15009096]; RACGAP1 (CORUM) [PMID 15009096]; RING1 (CORUM) [PMID 15009096]; RNF2 (CORUM) [PMID 15009096].
PLPPR3 is in a complex with RSF1 (CORUM) [PMID 15009096]; SHCBP1 (CORUM) [PMID 15009096]; SMARCA5 (CORUM) [PMID 15009096]; SRRT (CORUM) [PMID 15009096]; SSRP1 (CORUM) [PMID 15009096]; SUPT16H (CORUM) [PMID 15009096]; VIRMA (CORUM) [PMID 15009096]; WDR11 (CORUM) [PMID 15009096]; WTAP (CORUM) [PMID 15009096]; ZC3H13 (CORUM) [PMID 15009096]; ZFP91 (CORUM) [PMID 15009096].